Organism: Homo sapiens
Source: Harmonizome dataset HMDB Metabolites of Enzymes
Set type: metabolite
Association: protein-metabolite associations by manual literature curation
Measurement: association by literature curation

Genes (77):
PLSCR4, ABCB4, PLA2G4B, MOGAT2, LPCAT3, ATP11C, ATP8A2, ATP9A, CHPT1, SGMS2, BDH1, ATP8B3, PLA2G4A, LYPLA2, PEMT, PTDSS1, PEBP4, PLD2, CHKA, PLA2G10, PLSCR3, LPCAT1, PITPNM1, PLA2G1B, PLA2G4D,
PLA2G2D, ATP8B2, ATP8B1, LYPLA1, ATP11B, ATP11A, PCTP, PLA2G6, PLA2G4C, ATP8B4, PLD3, LCAT, PLA2G2A, ATP10D, PLA2G4F, CEPT1, ATP8A1, PCYT1A, PLA2G5, PCYT1B, PLA2G15, PLTP, PLSCR1, ATP10B, ATP10A,
PLD1, PLA2G2F, PNPLA6, APOA5, PLA2G12B, LRAT, PEBP1, PLD6, PLB1, PLA2G2C, PLA2G2E, PITPNM2, PITPNM3, PLD4, SGMS1, PLSCR5, PITPNB, PLCD3, CLC, PLA2G3, ARFGAP1, PLSCR2, PLA2G4E, LPCAT2, PLA2G12A,
SCGB1A1, PITPNA

Gene set: PC(14:0/22:4(7Z,10Z,13Z,16Z))
Link: http://www.hmdb.ca/metabolites/HMDB07889
